Structure: parasegment 8
Species: Drosophila melanogaster
Database: Alliance of Genome Resources curated wild-type expression
Description: Embryonic metameric unit comprising the posterior compartment of abdominal segment 2 and the anterior compartment of abdominal segment 3.
Identifier: FBbt:00000146
Parent terms: is a parasegment
Child terms with annotated genes: abdominal segment 3 anterior compartment (1)

Genes expressed here (9):
- mir-iab-4 (mir-iab-4 stem loop): (embryonic stage 5, RNA in situ) PMID:18172163
- Antp (Antennapedia): (embryonic stage 11, in situ reporter) PMID:7907545
- Ubx (Ultrabithorax): (embryonic stage 14, in situ reporter) PMID:1680676; (late extended germ band stage, in situ reporter) PMID:1680676; 26 more
- abd-A (abdominal A): (embryonic stage 14, immunohistochemistry) PMID:2573526; (embryonic stage 15, in situ reporter) PMID:1979031; 4 more
- wg (wingless): (embryonic stage 12, immunohistochemistry) PMID:7918101; (dorsal closure stage, in situ reporter); 9 more
- lncRNA:iab4 (long non-coding RNA:iab4): (embryonic stage 8, transcript expression) PMID:1692133; (embryonic stage 8, RNA in situ) PMID:18172161; 14 more
- ftz (fushi tarazu): (gastrula stage, transcript expression) PMID:2877745; (embryonic stage 12, transcript expression) PMID:2877745; 39 more
- eve (even skipped): (embryonic stage 10, immunohistochemistry) PMID:8575330; (embryonic stage 11, immunohistochemistry) PMID:8575330
- dpp (decapentaplegic): (embryonic stage, RNA in situ) PMID:1973634; (embryonic stage 13, in situ reporter) PMID:7906203

Further genes annotated to more specific terms (1):
T48
